Organism: Homo sapiens
Source: ChEA3 tissue library, urinary
Content: genes co-expressed with the factor in samples of this tissue

Co-expressed genes (300):
FRZB, FXYD1, LGI4, TRAV25, DEPP1, KRTAP17-1, BIRC7, LL22NC03-24A12.9, FATE1, OACYLP, MCHR1, RTP2, PRIMA1, COL23A1, IGLV3-7, CIB4, BSPH1, KISS1R, IGLV3-12, PDGFRB, MICG, TNS2, ARRDC2, SMIM3, SCN4B,
CEACAM4, RP11-503I22.2, KCNA1, FIBIN, CSF1R, BGN, CDH22, ADCY5, IL34, RCBTB2, TMEM273, A2M, HLA-P, C1QTNF5, HSF4, TSPAN9, LL22NC03-84E4.11, PLVAP, HABP2, GPNMB, SORCS3, GSN, MGP, RARRES2, MT3,
C1R, TRBV10-2, SERPING1, HILPDA, ENPP2, F5, TSC22D1, TMEM204, FBXO17, EFEMP2, NXPH3, ZHX2, HCG4P8, MYO7A, LTBP3, TNS1, GPER1, SCN1B, ISLR, GGT5, PGAP3, SLCO2B1, CKMT2, LAMB2, MTMR9LP,
KRTAP5-14P, PBXIP1, KCP, ADAMTSL2, KRT223P, CLU, TMEM119, TRIM63, OBSL1, FBLN5, CRY2, ADCY8, AP000867.14, FMOD, KANK2, CALCOCO1, SPON2, IGFBP5, PTP4A3, CBX7, UBA7, TIMP3, CD74, EMILIN1, PHF1,
RP11-309L24.4, SCTR, ARHGEF17, MMP11, CHRD, AOC3, PDE4C, DUSP26, RHOB, COL27A1, CX3CL1, PER1, OLFML2B, HEYL, ARG2, LRRC32, ANGPTL2, CDK18, TNFSF12, LRRN2, C14orf132, CES4A, SLIT3, TMEM37, ECM2,
HLA-DPA1, HAVCR2, FCGRT, TNFRSF14, RAP2CP1, NKAIN4, RP5-1120P11.4, ADGRA2, CTTNBP2, IRAG1, LL22NC03-84E4.13, VSIG4, HLA-DMB, GPRASP1, ZNF395, C1S, PLA2G6, TBC1D16, ADSS1, RERG, NPTX2, HLA-E, TMEM91, PFKFB3, SUSD6,
CSDC2, IGKV1D-13, HLA-DMA, COL15A1, LUM, SNED1, IGFBP4, NPEPL1, LBH, MFAP4, TNS3, RIPOR3, PERM1, PPDPFL, TIMP2, CD14, IGLV2-33, AC007325.2, TMEM176A, DTX3, PRELP, CPQ, RP11-736N17.9, ACCS, FGF11,
PLEKHO2, SLC49A3, TSPOAP1, CTDSP1, VWA1, CTSF, DAAM2, ITIH5, HLA-DQB1, COL16A1, EDNRB, MATN2, TRBV29-1, ZSCAN18, CTSK, PARVG, RNF112, RP11-652G5.1, MYO15B, CSRP1, KLHL22, PLPP1, CACNA1C, S1PR3, SERPINB6,
TPPP, SETBP1, CD163, LHFPL6, NFATC4, FLOT1, QPCT, STAT5B, HLA-DRA, PCOLCE, SERPINF1, SARAF, FGL2, COL6A2, ABTB1, CYGB, CSTP1, OSBPL5, TOM1, IGHV2OR16-5, ARHGAP4, MMP2, ADAM33, RETREG2, SPSB1,
TMEM176B, ARHGAP1, TNFSF13, GSDMD, STAT3, VPS39, SLC39A13, APBB3, IGLV2-18, HTRA3, WBP1L, TCEA3, CHKB, C3AR1, RNASE6, LPIN2, RP11-561N12.5, ALPK3, BOC, F13A1, RARA, RASSF4, TAMALIN, SLC27A3, ENTPD1,
ZCCHC24, GJA4, VASN, SLC6A12, RBPMS, SLC22A17, RP11-561N12.6, KSR1, PLPP3, PKD2, KCNQ4, CAPN6, RGL2, GPR34, VPS28, IFITM3, ITGAM, CXCL12, LMF1, MAN2C1, PLXDC2, CNDP2, COL6A1, ITGA1, PDK4,
ZNRF2P3, PTPRN2, MXRA8, ADH1B, VEGFB, CEBPD, SMOC2, GALNT18, RUSF1, ZBTB4, VSTM4, CPAMD8, COL8A2, DNAJB2, UBTFL6, SERPINA12, CLEC3B, FAM20A, MARCHF8, CIRBP, RASL12, ARAP1, TNFRSF4, C11orf96, FES

Transcription factor: AEBP1 (AE binding protein 1)
